FTX (Homo sapiens): relations recorded in curated interaction databases

FTX interacts with HNRNPH1 (BioGRID) [PMID 26760575]; HNRNPL (BioGRID) [PMID 28611215]; VIRMA (BioGRID) [PMID 29507755].